Organism: Homo sapiens
Source: Harmonizome
curated annotations of genes with molecular functions

biliberdin reductase NAD+ activity: BLVRA
5-hydroxy-6E,8Z,11Z,14Z-icosatetraenoic acid binding: OXER1
  Interacting selectively and non-covalently with 5-hydroxy-6E,8Z,11Z,14Z-icosatetraenoic acid, a straight-chain fatty acid with twenty carbon atoms and four double bonds. (Gene Ontology, GO_0050647)
complement component C3a receptor activity: C3AR1
  Combining with the C3a product of the complement cascade and transmitting the signal from one side of the membrane to the other to initiate a change in cell activity. (Gene Ontology, GO_0004876)
peptidoglycan immune receptor activity: CD14, PGLYRP1, PGLYRP2, PGLYRP3, PGLYRP4
  Combining with a peptidoglycan and transmitting the signal to initiate a change in cell activity. (Gene Ontology, GO_0016019)
6,7-dihydropteridine reductase activity: QDPR
  Catalysis of the reaction: NADP+ + 5,6,7,8-tetrahydropteridine = NADPH + H+ + 6,7-dihydropteridine. (Gene Ontology, GO_0004155)
inositol-1,4,5-trisphosphate 3-kinase activity: IPMK, ITPKA, ITPKB, ITPKC
  Catalysis of the reaction: 1D-myo-inositol 1,4,5-trisphosphate + ATP = 1D-myo-inositol 1,3,4,5-tetrakisphosphate + ADP + 2 H(+). (Gene Ontology, GO_0008440)
N-acetylgalactosamine-4-sulfatase activity: ARSB, GALNS
  Catalysis of the hydrolysis of the 4-sulfate groups of the N-acetyl-D-galactosamine 4-sulfate units of chondroitin sulfate and dermatan sulfate. (Gene Ontology, GO_0003943)
kynurenine 3-monooxygenase activity: KMO
  Catalysis of the reaction: L-kynurenine + H(+) + NADPH + O(2) = 3-hydroxy-L-kynurenine + H(2)O + NADP(+). (Gene Ontology, GO_0004502)
phosphopyruvate hydratase activity: ENO1, ENO2, ENO3, ENO4
  Catalysis of the reaction: 2-phospho-D-glycerate = phosphoenolpyruvate + H2O. (Gene Ontology, GO_0004634)
very long chain acyl-CoA hydrolase activity: BAAT
  Catalysis of the reaction: H2O + a very long chain acyl-CoA = a very long chain carboxylate + CoA. A very long chain has chain length greater than C18. (Gene Ontology, GO_0052817)
cytoskeletal protein-membrane anchor activity: EPB41L3, JUP, SPTBN4, SYN1
glucosamine 6-phosphate N-acetyltransferase activity: GNPNAT1
  Catalysis of the reaction: D-glucosamine 6-phosphate + acetyl-CoA = N-acetyl-D-glucosamine 6-phosphate + CoA + H(+). (Gene Ontology, GO_0004343)
neuromedin U receptor activity: NMUR1, NMUR2
  Combining with neuromedin U to initiate a change in cell activity. (Gene Ontology, GO_0001607)
GMP synthase activity: GMPS
  Catalysis of the reaction: ATP + xanthosine 5'-phosphate + NH3 = AMP + diphosphate + GMP. (Gene Ontology, GO_0003921)
D-aminoacyl-tRNA deacylase activity: DTD1, DTD2
  Catalysis of the reaction: D-aminoacyl-tRNA = D-amino acid + tRNA. Hydrolysis of the removal of D-amino acids from residues in charged tRNA. (Gene Ontology, GO_0051499)
aldose 1-epimerase activity: GALM
  Catalysis of the reaction: alpha-D-glucose = beta-D-glucose. Also acts on L-arabinose, D-xylose, D-galactose, maltose and lactose. (Gene Ontology, GO_0004034)
glutamate 5-kinase activity: ALDH18A1
  Catalysis of the reaction: L-glutamate + ATP = L-glutamyl 5-phosphate + ADP + H(+). (Gene Ontology, GO_0004349)
thiol oxidase activity: ERO1B, GFER, P4HB, QSOX1, QSOX2
  Catalysis of the reaction: 4 R'C(R)SH + O2 = 2 R'C(R)S-S(R)CR' + 2 H2O. (Gene Ontology, GO_0016972)
SUMO-ubiquitin ligase activity: TRIM60
alpha1-adrenergic receptor activity: ADRA1B, ADRA1D
  Combining with epinephrine or norepinephrine to initiate a change in cell activity via activation of a G protein, with pharmacological characteristics of alpha1-adrenergic receptors; the activity involves transmitting the signal to the Gq alpha subunit of a heterotrimeric G protein. (Gene Ontology, GO_0004937)
hydroxyacylglutathione hydrolase activity: HAGH, HAGHL
  Catalysis of the reaction: (S)-(2-hydroxyacyl)glutathione + H2O = glutathione + a 2-hydroxy carboxylate. (Gene Ontology, GO_0004416)
ornithine decarboxylase activity: AZIN1, AZIN2, ODC1
  Catalysis of the reaction: L-ornithine + H(+) = CO(2) + putrescine. (Gene Ontology, GO_0004586)
methionine-tRNA ligase activity: MARS1, MARS2
  Catalysis of the reaction: ATP + L-methionine + tRNA(Met) = AMP + diphosphate + L-methionyl-tRNA(Met). (Gene Ontology, GO_0004825)
ribonucleoside-diphosphate reductase activity: RRM1, RRM2, RRM2B
NAD+- protein-aspartate ADP-ribosyltransferase activity: PARP1, PARP16, PARP2, PARP3, PARP6
angiotensin receptor binding: AGT, ARRB1, ARRB2, BDKRB2
  Interacting selectively and non-covalently with an angiotensin receptor. (Gene Ontology, GO_0031701)
tRNA 2'-phosphotransferase activity: NT5C3A, TRPT1
  Catalysis of the reaction: 2'-phospho-[ligated tRNA] + NAD+ = mature tRNA + ADP ribose 1'',2''-phosphate + nicotinamide + H2O. This reaction is the transfer of the splice junction 2-phosphate from ligated tRNA to NAD+ to produce ADP-ribose 1'-2' cyclic phosphate. (Gene Ontology, GO_0000215)
2',3'-cyclic-nucleotide 3'-phosphodiesterase activity: CNP
  Catalysis of the reaction: nucleoside 2',3'-cyclic phosphate + H2O = nucleoside 2'-phosphate. (Gene Ontology, GO_0004113)
chemoattractant activity involved in axon guidance: GDNF
2-hydroxyacyl-CoA lyase activity: HACL1

Collection: GO Molecular Function Annotations 2023
